Early-onset non-progressive night blindness
Homo sapiens, Human Phenotype Ontology gene annotations

A usually nonprogressive (i.e., stationary) form of night blindness with early (presumed to be congenital) onset.

Identifier: HP:0007642
Synonyms: Congenital night blindness; Congenital stationary night blindness; Night blindness since birth
Parent terms: is a Nyctalopia

Genes with this phenotype in their diseases (18):
- CABP4 (calcium binding protein 4): cone-rod synaptic disorder, congenital nonprogressive (OMIM:610427)
- CACNA1F (calcium voltage-gated channel subunit alpha1 F): congenital stationary night blindness 2A (OMIM:300071)
- FGFR2 (fibroblast growth factor receptor 2): FGFR2-related bent bone dysplasia (ORPHA:313855, very frequent)
- GNAT1 (G protein subunit alpha transducin 1): congenital stationary night blindness 1G (OMIM:616389, 1/1); congenital stationary night blindness autosomal dominant 3 (OMIM:610444)
- GNB3 (G protein subunit beta 3): congenital stationary night blindness 1H (OMIM:617024)
- GPR179 (G protein-coupled receptor 179): congenital stationary night blindness 1E (OMIM:614565, 7/7)
- GRK1 (G protein-coupled receptor kinase 1): Oguchi disease-2 (OMIM:613411); Oguchi disease (ORPHA:75382, very frequent)
- GRM6 (glutamate metabotropic receptor 6): congenital stationary night blindness 1B (OMIM:257270, 3/3)
- GUCY2D (guanylate cyclase 2D, retinal): night blindness, congenital stationary, type1i (OMIM:618555)
- LRIT3 (leucine rich repeat, Ig-like and transmembrane domains 3): congenital stationary night blindness 1F (OMIM:615058, 2/2)
- MYO6 (myosin VI): autosomal recessive nonsyndromic hearing loss 37 (OMIM:607821, 1/6)
- NYX (nyctalopin): congenital stationary night blindness 1A (OMIM:310500, 5/5)
- PDE6B (phosphodiesterase 6B): congenital stationary night blindness autosomal dominant 2 (OMIM:163500, 1/1)
- RHO (rhodopsin): congenital stationary night blindness autosomal dominant 1 (OMIM:610445, 1/1)
- SAG (S-antigen visual arrestin): Oguchi disease (ORPHA:75382, very frequent); Oguchi disease-1 (OMIM:258100, 6/6)
- SLC24A1 (solute carrier family 24 member 1): congenital stationary night blindness 1D (OMIM:613830, 5/5)
- TRAPPC9 (trafficking protein particle complex subunit 9): Intellectual disability-obesity-brain malformations-facial dysmorphism syndrome (ORPHA:352530, very frequent)
- TRPM1 (transient receptor potential cation channel subfamily M member 1): congenital stationary night blindness 1C (OMIM:613216, 6/6)
